Congenital dyserythropoietic anemia, type III
Homo sapiens, DisGeNET, curated associations

UMLS: C0271934
Class: Disease or Syndrome

Associated genes (5):
- KIF23 (kinesin family member 23): score 0.50; GENOMICS_ENGLAND, ORPHANET; 2 papers
- SEC23B (SEC23 homolog B, COPII component): score 0.30; CTD; 1 papers
- KLF1 (KLF transcription factor 1): score 0.30; CTD; 0 papers
- CDIN1 (CDAN1 interacting nuclease 1): score 0.30; CTD; 0 papers
- CDAN1 (codanin 1): score 0.30; CTD; 0 papers
